GTEx Colon 20-29 vs 60-69
Homo sapiens, Harmonizome dataset GTEx Tissue-Specific Aging Signatures

aging signature described by "GTEx [Tissue] [Background Age] vs [Sample Age]" (Genotype Tissue Expression)

Set type: tissue sample
Association: gene-tissue sample associations by differential expression of gene across tissue samples
Measurement: gene expression by RNA-seq

Increased expression (249):
EYA4, PTCHD4, CDKN2A, EDA2R, CFAP96, HEIH, SLC6A12-AS1, C12orf76, DNAJB2, TBX19, UCN, DRD4, THBS3-AS1, RFNG, KCNQ1OT1, CLK1, TMEM140, SCARNA17, SWI5, SETBP1-DT, LINC00662, MELTF-AS1, FBXO24, POGZ, ADPRM,
MYOT, NPFF, TPRA1, LINC00294, ZNF610, CNIH3, WDFY3-AS2, ANKS3, SCN1B, IGIP, LOXL2-AS1, EVA1B, ZMAT3, SORBS3, TXLNB, FAM50A, RFTN2, ARL6IP4, ACAD11, COMT, FBXW4, MICA, FKBP8, RBM5, TLE2,
DICER1-AS1, DORIP1, PFDN5, PLA2G4B, DPP7, NR2F1-AS1, TCP10L, N4BP2L1, HOXA4, RORB, RRAGD, SAXO4, ATXN2, SLC26A11, TMEM91, HLA-F-AS1, ABHD4, ZNF227, FNDC5, SMIM29, CFLAR, LINC-PINT, LRP2BP, TFAP2A, AKAP8L,
HOMER3, YPEL4, STARD3, ZNF836, POLR2F, AGAP3, LUC7L3, LOC643015, TLCD5, C17orf67, WBP1, ATXN3, FAM149B1, GSTM2, KAT2A, ANKRD37, TULP3, STX16, KLHDC1, NFIB, RRN3P2, DKK3, GDI1, FXYD2, USF2,
EIF3J-DT, RADX, ZNF875, AIG1, ZNF540, PAAF1, GPR137B, ANKRD13D, DDB2, THAP3, EGFL8, CCS, PNISR, RPL4P4, ITPR1-DT, DCT, OSER1-DT, PLSCR4, HSF1, NISCH, NUPR1, OGFR, TNK2, RNF215, ZNF83,
LRRC75B, SLC25A29, TOMM7, TMEM178A, ZNF436-AS1, BNIP3, NENF, TMEM42, NFKBIL1, ZBTB25, RGS11, CAHM, LCAT, RARRES2, TERF1P7, MZT2B, MMP17, IL17D, ZNF460-AS1, LRRC37B, ZBED8, AMY2B, SLC16A4, LOC100130691, TNFSF4,
LINC02609, HBA2, CCDC74A, ATG12, SLC35G2, MEF2C-AS1, MKNK1, TTLL3, LINC01138, SPATA7, ENKD1, KIAA1328, SLC27A1, THBS3, C12orf57, CCDC154, RPL17P50, C20orf203, PPM1M, SHISA3, PRELID3A, PAGR1, GNRH1, FOXP1-DT, FLT3LG,
COPS7B, JHY, ZEB1-AS1, SNHG28, CELF6, ORAI3, ZNF160, CSAD, FIGN, USP49, PCDH10-DT, TRAF3IP2-AS1, ZDHHC1, NPC1L1, CEP44, PDGFA, LMBR1L, DUOX1, ADSS1, FBXO44, LAT, INTS6-AS1, MAX, LINC01933, SLC38A6,
LEPR, SLC25A27, CDKL3, MIR34AHG, PTOV1-AS1, DHRS3, RRAS, CBLN3, ZNF250, TMEM81, VPS37D, LPAR1, PTPDC1, FHIP2B, HDAC5, GPNMB, ZNF76, ZNF638, VAMP1, ZNF358, MCOLN3, S100A13, FXYD1, RASGEF1C, ABLIM3,
FRS3, DMTF1, MARCHF2, JDP2, GATAD1, TMEM9, EZH1, ST3GAL6, GABARAPL2, PDLIM2, THOC1, PTDSS2, ANGPTL7, SEPTIN4, SHFL, ANKRD10, NOX4, TIGD7, RHAG, NOL3, NIM1K, SPRY1, ASB3, LUC7L

Decreased expression (250):
FASTKD5, TRMT10C, CLP1, DDX28, CHAMP1, MARS2, UTP3, TFAM, FASTKD2, SMC4, GFM1, PRMT6, FEN1, AIMP2, KTI12, URB2, TFIP11, COA7, RIOX1, UMPS, NOP9, YTHDF2, NOL11, POLR1B, RBM12,
POLR2B, MRPS30, TBCC, MIEF1, PIGW, ACTL6A, NIP7, DNAJC14, MIPEP, MOCS3, NCR3LG1, PSME3, PDE12, ALG11, GNPNAT1, HPS6, PTRH2, CCT5, SLC25A44, LINC02615, ZNF587B, RPUSD2, LANCL2, FBXO5, ABT1,
WDR3, DLAT, DHX8, DLD, KPNA2, DDX20, TRAPPC10, KCNAB3, C1QBP, MCM4, DCAF13, HENMT1, MRPL15, DDX52, WDR77, CSTF1, AFG3L2, HPDL, ZBTB39, PAICS, DOLK, STARD7, PCNA, COPB2, DNAJC11,
IL1R2, TUBB4B, DARS2, MTHFD1, MRPS16, MRPS22, PDF, CHAF1A, TXNDC9, PMM2, BEND3, MAD2L1BP, KLB, TSFM, GRIN3A, PSMG1, CCNYL1, ID1, EIF4A3, CCNJ, LRPPRC, DMBT1, AQR, TBC1D14, MRPS18C,
NDUFS1, IPPK, POP1, MIR17HG, MGAT2, LINC02614, CYP51A1, TFB2M, ACLY, M6PR, CNTF, CEBPZ, SGO2, MTCH2, CTR9, RFC3, SGPP2, HSPA9, MAIP1, CIRBP-AS1, MTPAP, HOXA10-AS, MRPL39, LYZ, CIAO1,
ZBTB24, MTX1, NSUN2, LRRC59, ISG20L2, CSTF2T, SIGLEC10, FH, RPS6KA3, HMGCR, SLC25A15, MAP10, PCCB, TFRC, ILF2, GCC1, SDHB, TSN, CNOT11, H2AX, ZSCAN25, MRPS35, ADIPOQ, APEX1, AIFM1,
NIPA2, UTP15, CIAPIN1, TUBA1C, LRG1, MTA2, WDR12, PGAM5, SCO1, LMNB1, RNF40, NARS1, FBXL18, LSG1, NUP88, RGP1, IARS2, WDR43, UBE4A, NIF3L1, TRMT6, HMGCS1, QTRT2, NRIP1, CHPF2,
CCDC71, PRORP, PPIF, MAD2L1, CLINT1, DHX9, CENPN, SERPINA1, IDH3A, ATP5F1B, YRDC, HAL, SF3B4, ACO2, UQCRFS1, YARS2, ZNF669, NCOA4, SMIM12, UBE2N, VTI1A, ERCC6L, MIR22HG, PRPF19, CS,
TNS4, STK26, CNOT1, FASN, CDC25A, ALG1, CPSF3, RAD51AP1, CENPI, LIPT2, USP38, TMEM97, KHSRP, SEPHS2, CSTF2, FBN2, HNRNPAB, MYD88, FDXACB1, ANKRD18EP, COG2, PDCD2, PLAA, DDB1, RANBP6,
NUP93, PSMA5, POLR1C, MRPL19, KIF11, NOMO2, SMG8, SQLE, DPF3, CLUH, RAMAC, ENTPD7, NAF1, SEC23B, RAD51, TMPPE, NDC1, GSPT2, PDSS1, TSSK4, MRPL47, FADD, UFSP1, DPP9-AS1, ZNF800
